Sertoli cell-only syndrome
Xenopus tropicalis, Alliance of Genome Resources disease annotations

A male infertility disease characterized by male sterility, has material basis in azospermia without abnormal sexual development.

Identifier: DOID:0050457
Synonyms: Del Castillo syndrome; germinal cell aplasia
Parent terms: is a male infertility; is a syndrome
Evidence codes: IEA electronic annotation

Associated genes (5):
- ddx3x (DEAD-box helicase 3 X-linked): implicated via orthology, IEA based on bel (Dme)
- dmc1 (DNA meiotic recombinase 1): implicated via orthology, IEA based on Dmc1 (Mmu)
- hnrnpl (heterogeneous nuclear ribonucleoprotein L): marker via orthology, IEA based on HNRNPL (Hsa)
- mast4 (microtubule associated serine/threonine kinase family member 4): implicated via orthology, IEA based on Mast4 (Mmu)
- nupr1 (nuclear protein 1, transcriptional regulator): implicated via orthology, IEA based on Nupr1 (Mmu)
